Organism: Homo sapiens
Source: Harmonizome dataset DisGeNET Gene-Phenotype Associations
Set type: phenotype
Association: gene-phenotype associations curated from genetic association studies
Measurement: genetic association by data aggregation from genome-wide association and other genetic association studies

Genes (73):
TNF, GABRR2, SC5D, NQO1, MTHFR, SERPINA1, LAT, TYROBP, SCO1, TXN, AFP, NFKB1, HPGDS, SOD1, CCL2, INS, SULT1E1, DDAH1, ATP7B, ASAH2, RNASE6, CCK, CSF3, NRP1, ALAD,
CRISPLD2, ENO3, IL9R, TIMP3, ACTA2, HMOX1, SOCS3, TREM1, HK3, CCR2, GNG8, NR1H4, TKFC, ABCB4, AHR, COL3A1, GGT1, SOCS1, IL11, CYP7B1, NOS2, AMACR, JUP, SERPINE1, TGM1,
ALOX5AP, CYP1A2, ALPL, SRSF5, GRK5, MMP9, TM4SF4, ST8SIA1, HSPA1A, IL1RAP, RAC1, CCR1, CD79B, GPT, SORT1, BCL2L1, HLA-DOA, NPC1, IL1R2, CD86, CD3D, ITGB6, LTB4R

Gene list: Liver Dysfunction
Link: https://www.disgenet.org/browser/0/1/0/C0086565
